NFE2L1 (NFE2 like bZIP transcription factor 1)
Homo sapiens, ChEA3 tissue library, lung

Content: genes co-expressed with the factor in samples of this tissue

Co-expressed genes (300):
APP, ATRN, GPR107, P4HB, HYOU1, NOMO1, DNAJB11, GANAB, SLC7A1, SLC1A5, TEX261, CD99L2, CLPTM1, SLC39A7, ATP2A2, CANX, FKBP9, CALR, FAM168B, PDIA6, SUPT6H, MEGF8, ZDHHC5, FZD6, DAG1,
ABCC1, CLSTN1, SEC61A1, CNOT12, UBE2Z, LAMP1, RUSF1, PIP4K2B, MOGS, ADIPOR2, YWHAG, TM9SF4, EPHX1, POFUT1, OCRL, CRTAP, NEO1, ATXN7L3, HSP90B1, PDIA4, SEL1L, KDELR1, TNFRSF10B, TSSK5P, CAMSAP2,
PCYT1A, SLC6A9, SLC4A2, AARS1, ZNF768, PDIA3, SREBF2, MBTPS1, BCL2L2, NOMO2, SCD, CIC, ARHGAP35, CENPB, LTBR, SLC38A10, CIZ1, NOMO3, EIF4G1, ME1, EXT2, MAFG, TPBG, FAM219A, SMCR8,
HNRNPUL2-BSCL2, RAD23B, BLTP2, TMEM214, TAOK2, STT3B, IGF2R, TMEM94, LONP1, IPO7, AP3D1, SDF4, QSOX2, HAS3, FAF2, SENP3, ECE1, RGP1, EXOC7, OSBP, POMGNT1, GRINA, CDC42BPB, SYMPK, RUSC2,
SCAF1, ANKRD52, UBE2Q1, MLEC, HSPA5, SEC16A, EN1, MMP13, ADAM9, ZNF664, EIF3A, TNFAIP1, UBQLN4, SYVN1, UBP1, LEMD2, XG, ADCY6, FOXK2, TGOLN2, PPP1R26, DVL3, CPSF7, GNB1, ITGA3,
DYNC1LI2, PRRC2B, MAN1B1, TAF15, XPOT, LSM14B, JAG1, PSAT1, MBTPS2, MAP4, CNOT3, TENM2, MARVELD1, LARP1, DHX38, ZC3H7B, GLIS2, IQSEC2, ATXN2L, KDM5C, UBE2E1, BAG6, PLBD2, ABL1, PTHLH,
CLCN7, AP2A1, ACIN1, AC024937.6, ICMT, SEC24C, ZFP91, CEP170B, MLLT1, MGAT4B, HIRA, ARF3, TBC1D9B, SNX12, MT-CO1, SOST, ATXN1L, BMERB1, PCED1A, RETSAT, SEC63, GSK3A, TM9SF3, GALNT2, PKD2,
RAB35, RAB11FIP3, RRBP1, RP11-134F2.8, LAMB2, KCTD15, MANF, SLC71A2, MYO1C, ATN1, UBFD1, MTSS2, VAV2, XXYLT1, EXD2, DDOST, GNA11, RP11-443P15.2, ENTPD6, NDST1, SEPTIN8, PEX5, IGSF3, PRR12, DLST,
RAB3IL1, OSMR, CTDNEP1, NUCB1, UBTF, CALML6, RAB5C, UGGT1, PVR, ZNF777, CDC50A, SAMD4B, TMED2, POM121, LRRC59, PHF2, LAMB1, SCARB2, PTPN11, GPR50, DAB2IP, TIMP2, PYCR1, TFE3, KIRREL1,
CMTM4, LRRC8A, SNX33, PRAG1, KHNYN, SACK1G, PCNX3, GCN1, SLC3A2, ARHGEF11, TMEM185B, TNC, DCTN1, CCDC47, MAGT1, FAM20B, KAT2A, PLXNA1, TLCD3A, CTIF, PRRC2A, TBC1D16, GBF1, UPF1, SLC39A14,
DMPK, RP5-1187M17.10, PITPNA, ZBTB7B, KLC2, PTPRF, UNC119B, SELENOI, TRIM44, PTMS, DOLK, ZNF629, GJD3, KIF1C, SETD7, ADAM17, MPZL1, APLP2, SLC16A13, STRN4, JADE3, B3GNT9, PPP3R1, PCDHAC2, ZNF740,
FAM168A, MAP3K10, TSPAN17, RPL23AP42, PPP2CB, ERGIC1, NPTN, USO1, KMT2B, CHPF2, SURF4, RNF40, JUP, UBA1, SQSTM1, AKT1S1, SUPT5H, CANT1, WIZ, TMEM132A, PATL1, CDR2L, AC011290.5, PTPA, EEF2
